Organism: Homo sapiens
Source: Harmonizome dataset NURSA Protein Complexes
Set type: protein complex
Association: protein-protein complex associations by identification of protein in complex recovered using IP-MS
Measurement: protein complex by immuno-precipitation followed by mass spectrometry

Genes (97):
TUBB2A HECTD3 RBM25 MON2 IDH3G HSPA1L MKI67 SEPTIN2 TUBA3C TUBA3E NUMA1 SEPTIN7 CCT2 ANLN TRPM5 NAT10 U2AF1 RPL8 PCBP1 TOP2B DCD ARGLU1 ASAP2 RFC3 EXOSC6
VIM DDX3Y OGDH HSPA6 CORO1B MYH9 RPL7 MATR3 NPM1 TRIP11 RPLP0 PTBP3 RPS8 RPL11 TTN U2AF2 HSPB1 MAD1L1 TUBB4B RUVBL2 HSPA8 SEPTIN9 TUBB GTF2I ACTG1
ACTG2 LMNA HNRNPK DHX15 PCMTD1 HSPD1 ACACA PCBP2 EEF1A1 RPL10A RPS4X DIAPH1 RBM39 UBQLN1 HRNR SOWAHC TUBA1C DDX21 HSPA1B TKT HNRNPU HSPA2 DBT ACTB RPS3
RBBP4 HSPA1A NUCLEOLIN DNAJC9 SMARCE1 TOP2A DLST FLG2 AARS2 ATP5F1B TBC1D20 UBQLN4 PRDX6 TUBB6 LARS1 H2AZ2 HSPA5 CORO1C DLAT DSP HSP90AB1 ALYREF

Gene set: BL8262 (PPIG)
